Organism: Homo sapiens
Source: DisGeNET, all sources
Class: Disease or Syndrome

Score 0.3 or more (7):
- ASTN2 (astrotactin 2)
- LRP1 (LDL receptor related protein 1)
- TRPM8 (transient receptor potential cation channel subfamily M member 8)
- PHACTR1 (phosphatase and actin regulator 1)
- MEF2D (myocyte enhancer factor 2D)
- CALCA (calcitonin related polypeptide alpha)
- TAC1 (tachykinin precursor 1)

Score 0.1 to 0.3 (12):
TNF, EDNRA, CSNK1D, DLG2, ESR1, GFRA1, NOTCH3, FHL5, RABGAP1L, WAPL, SUGCT, LINC02109

Score below 0.1, mostly text-mined (58):
- CACNA1A (calcium voltage-gated channel subunit alpha1 A)
- ACE (angiotensin I converting enzyme)
- PRDM16 (PR/SET domain 16)
- ATP1A2 (ATPase Na+/K+ transporting subunit alpha 2)
- DRD2 (dopamine receptor D2)
- MAOA (monoamine oxidase A)
- MTHFR (methylenetetrahydrofolate reductase)
- BDNF (brain derived neurotrophic factor)
- CACNA1E (calcium voltage-gated channel subunit alpha1 E)
- DDC (dopa decarboxylase)
- DRD4 (dopamine receptor D4)
- GRIA1 (glutamate ionotropic receptor AMPA type subunit 1)
- HLA-DRB1 (major histocompatibility complex, class II, DR beta 1)
- LDLR (low density lipoprotein receptor)
- LTA (lymphotoxin alpha)
- SLC6A4 (solute carrier family 6 member 4)
- TGFB1 (transforming growth factor beta 1)
- KCNK18 (potassium two pore domain channel subfamily K member 18)
- ADCYAP1 (adenylate cyclase activating polypeptide 1)
- ANK3 (ankyrin 3)
- CACNA1C (calcium voltage-gated channel subunit alpha1 C)
- CASQ1 (calsequestrin 1)
- CAT (catalase)
- COMT (catechol-O-methyltransferase)
- DHCR24 (24-dehydrocholesterol reductase)
- DRD3 (dopamine receptor D3)
- GNAQ (G protein subunit alpha q)
- GSTM1 (glutathione S-transferase mu 1)
- HCRT (hypocretin neuropeptide precursor)
- HCRTR1 (hypocretin receptor 1)
- HTR2A (5-hydroxytryptamine receptor 2A)
- HTR2B (5-hydroxytryptamine receptor 2B)
- IL9 (interleukin 9)
- KCNN3 (potassium calcium-activated channel subfamily N member 3)
- LIFR (LIF receptor subunit alpha)
- MTHFD1 (methylenetetrahydrofolate dehydrogenase, cyclohydrolase and formyltetrahydrofolate synthetase 1)
- PLAUR (plasminogen activator, urokinase receptor)
- SCN1A (sodium voltage-gated channel alpha subunit 1)
- SOD1 (superoxide dismutase 1)
- SOD2 (superoxide dismutase 2)
- TYRP1 (tyrosinase related protein 1)
- VDR (vitamin D receptor)
- GEMIN2 (gem nuclear organelle associated protein 2)
- SCAF11 (SR-related CTD associated factor 11)
- NHERF2 (NHERF family PDZ scaffold protein 2)
- TBPL1 (TATA-box binding protein like 1)
- ZEB2 (zinc finger E-box binding homeobox 2)
- RAMP1 (receptor activity modifying protein 1)
- PNPLA6 (patatin like domain 6, lysophospholipase)
- UTS2 (urotensin 2)
- HPGDS (hematopoietic prostaglandin D synthase)
- TPH2 (tryptophan hydroxylase 2)
- MGR1 (Migraine with aura, susceptibility to)
- RLS1 (Restless legs syndrome, susceptibility to)
- TSPAN33 (tetraspanin 33)
- MIR34A (microRNA 34a)
- MIR375 (microRNA 375)
- CCR2 (C-C motif chemokine receptor 2)

Disease: Common Migraine
UMLS: C0338480
